Abnormal epiphyseal ossification
Homo sapiens, Human Phenotype Ontology gene annotations

An abnormality of the formation and mineralization of an epiphysis.

Identifier: HP:0010656
Synonyms: Abnormality of the mineralisation or ossification of the epiphyses
Parent terms: is a Abnormal enchondral ossification
Child terms with annotated genes: Delayed epiphyseal ossification (43); Irregular ossification of the humeral epiphyses (2); Premature fusion of phalangeal epiphyses (1); Early ossification of capital femoral epiphyses (2); Epiphyseal stippling (41)

Genes with this phenotype in their diseases (1):
- TRAPPC2 (trafficking protein particle complex subunit 2): Spondyloepiphyseal dysplasia tarda (ORPHA:93284, frequent)

Further genes annotated to more specific terms (87):
- GDF5 (growth differentiation factor 5)
- BMPR1B (bone morphogenetic protein receptor type 1B)
- PEX2 (peroxisomal biogenesis factor 2)
- CYP27B1 (cytochrome P450 family 27 subfamily B member 1)
- SLC13A1 (solute carrier family 13 member 1)
- TSHR (thyroid stimulating hormone receptor)
- IARS2 (isoleucyl-tRNA synthetase 2, mitochondrial)
- CYP2R1 (cytochrome P450 family 2 subfamily R member 1)
- ESR1 (estrogen receptor 1)
- KIF7 (kinesin family member 7)
- CYP19A1 (cytochrome P450 family 19 subfamily A member 1)
- PEX16 (peroxisomal biogenesis factor 16)
- GPX4 (glutathione peroxidase 4)
- CSPP1 (centrosome and spindle pole associated protein 1)
- MEG3 (maternally expressed 3)
- PEX14 (peroxisomal biogenesis factor 14)
- GGCX (gamma-glutamyl carboxylase)
- DDR2 (discoidin domain receptor tyrosine kinase 2)
- TONSL (tonsoku like, DNA repair protein)
- LONP1 (lon peptidase 1, mitochondrial)
- SOX9 (SRY-box transcription factor 9)
- B3GALT6 (beta-1,3-galactosyltransferase 6)
- LHX4 (LIM homeobox 4)
- MGP (matrix Gla protein)
- VDR (vitamin D receptor)
- POU1F1 (POU class 1 homeobox 1)
- GNPAT (glyceronephosphate O-acyltransferase)
- LBR (lamin B receptor)
- EBP (EBP cholestenol delta-isomerase)
- RTL1 (retrotransposon Gag like 1)
- GUSB (glucuronidase beta)
- PEX26 (peroxisomal biogenesis factor 26)
- PAM16 (presequence translocase associated motor 16)
- PROP1 (PROP paired-like homeobox 1)
- P4HB (prolyl 4-hydroxylase subunit beta)
- COL2A1 (collagen type II alpha 1 chain)
- INPPL1 (inositol polyphosphate phosphatase like 1)
- VKORC1 (vitamin K epoxide reductase complex subunit 1)
- PEX11B (peroxisomal biogenesis factor 11 beta)
- PISD (phosphatidylserine decarboxylase)
- DDRGK1 (DDRGK domain containing 1)
- FLNB (filamin B)
- KCNH1 (potassium voltage-gated channel subfamily H member 1)
- KIAA0586 (KIAA0586)
- PEX6 (peroxisomal biogenesis factor 6)
- KIF22 (kinesin family member 22)
- ARSL (arylsulfatase L)
- DLK1 (delta like non-canonical Notch ligand 1)
- DYM (dymeclin)
- PTH1R (parathyroid hormone 1 receptor)
- NEU1 (neuraminidase 1)
- MIR140 (microRNA 140)
- MATN3 (matrilin 3)
- TPO (thyroid peroxidase)
- COL1A1 (collagen type I alpha 1 chain)
- IYD (iodotyrosine deiodinase)
- CLCN5 (Cl-/H+ antiporter 5)
- SLC5A5 (solute carrier family 5 member 5)
- TSHB (thyroid stimulating hormone subunit beta)
- SNRPB (small nuclear ribonucleoprotein polypeptides B and B1)
- VPS35L (VPS35 endosomal protein sorting factor like)
- NSDHL (NAD(P) dependent 3-beta-hydroxysteroid dehydrogenase NSDHL)
- PEX3 (peroxisomal biogenesis factor 3)
- DUOX2 (dual oxidase 2)
- COL9A3 (collagen type IX alpha 3 chain)
- TRPV4 (transient receptor potential cation channel subfamily V member 4)
- PRKAR1A (protein kinase cAMP-dependent type I regulatory subunit alpha)
- PEX10 (peroxisomal biogenesis factor 10)
- DHCR7 (7-dehydrocholesterol reductase)
- PEX5 (peroxisomal biogenesis factor 5)
- PDE4D (phosphodiesterase 4D)
- FGFR2 (fibroblast growth factor receptor 2)
- THRB (thyroid hormone receptor beta)
- PEX19 (peroxisomal biogenesis factor 19)
- SLC34A3 (solute carrier family 34 member 3)
- AGPS (alkylglycerone phosphate synthase)
- COL1A2 (collagen type I alpha 2 chain)
- PEX1 (peroxisomal biogenesis factor 1)
- LHX3 (LIM homeobox 3)
- TG (thyroglobulin)
- DUOXA2 (dual oxidase maturation factor 2)
- PEX7 (peroxisomal biogenesis factor 7)
- PEX12 (peroxisomal biogenesis factor 12)
- RNU4ATAC (RNA, U4atac small nuclear)
- PEX13 (peroxisomal biogenesis factor 13)
- HESX1 (HESX homeobox 1)
- COMP (cartilage oligomeric matrix protein)
